Factor: MSX2 (msh homeobox 2)
Species: Homo sapiens
Database: ChIP-Atlas target genes
Method: ChIP-seq peaks within 1 kb of the transcription start site, averaged over public experiments; at most 1,000 genes are listed

Genes ranked by mean peak score (1000):
RBL2, WDR74, MTRNR2L8, RNF43, NIPSNAP1, HSD17B4, MTRNR2L2, SIRT4, CCDC141, TMEM52B, ITGAM, SIX2, ANKRD23, CRPPA, RABGGTB, KRTAP3-1, MIS12, DERL2, SLC10A6, ENTPD1, ATP2B1, COLEC12, PKIB, ANKRD1, SLC7A6,
LNX1, SH3BP4, DLG2, OLFML1, PRKCZ, SH3YL1, SLC45A4, EID2, SLC7A7, FGD3, SH2D4A, TRPM6, ZNF749, TMEM245, CCR5, ZNF343, LSM14A, CLTC, NR4A1, WBP1L, BABAM1, CLCN4, POU5F1, H2BC5, PLAAT5,
ZNF641, C6orf163, INSL4, ERP27, SLC7A9, P2RX6, RGPD2, RGPD1, LHX8, CCNL1, GABRR3, ADGRF4, PFDN4, POLG2, IQGAP2, BIN1, STS, NPAS4, TTLL7, LSMEM1, FAM110A, ITGB6, RASSF2, FREM2, SNX27,
RGS22, TACC2, ABCB8, C12orf57, CTNNAL1, SRI, KDM5C, SLC25A34, PIP4P2, KRT8, MPP4, LGR5, UIMC1, FUT3, DEPP1, BCAS3, HOATZ, BTG4, PLD5, LHX4, SUPT7L, SLC4A1AP, GALNT11, ORAI3, ANXA3,
NANOGNB, SCNN1A, TRIM37, RHOH, H3C15, H3C14, H2AC19, H2AC18, PSMD6, HSD17B1, IGFL4, SCRIB, CLPB, BRD4, APPBP2, DAW1, SLC7A2, NPL, H2BC4, H2AC6, SLC25A26, GRHL3, H1-2, SEH1L, NRAS,
TNFAIP8, SMARCA2, STX16, H2BC11, H2AC11, ACOT2, TRIM22, CDC14B, H2BC21, H2AC21, H2AC20, H4C8, TTLL4, MAGI1, DLC1, FERMT1, NRBP1, AMOTL2, EXPH5, TNIP3, LRRC14B, WWOX, FMN1, ZFPM1, RFLNA,
DNMT3A, PPARG, CSGALNACT1, SLC4A8, GALNT6, NCOA3, SYCE2, DNAJB2, APBB1IP, PCCB, PIK3C2A, MTUS1, ARHGAP45, SHROOM3, C1QTNF6, KIFC3, ALDH3B2, NCOA1, ADGRG1, CCDC59, FGFRL1, PTPRD, TLK1, ERLN, DOT1L,
KMT5C, PICALM, CS, SULT1A4, SULT1A3, POLR1H, ZNF76, SPR, LACTBL1, EHBP1, CALHM4, DUSP21, SCAMP4, ADAT3, THOC6, HCFC1R1, DENND6A, SETD5, MID1, MTRNR2L9, MEF2A, PPM1D, ZNF444, GREB1, TNFAIP3,
CCDC88C, TRIM45, LIMA1, SLC39A1, MICB, NBN, FOXJ3, SPATA31G1, FREY1, PARP4, HERC4, SMARCD2, FBL, NRK, ULK2, TLE3, RNFT1, BAIAP2, ALDH4A1, USP32, TUBD1, RPS6KB1, NKIRAS1, PPFIBP2, ZC3H10,
TREML1, CSF1R, TMPRSS11F, RNF19A, NEURL3, HDAC5, EPS8, VPS26C, YJU2, MORC4, H2AX, TMCO6, EHMT2, C2, EDNRB, PDCD1LG2, ZMYND11, HSPB7, TENM3, PPP2R3A, RIOX1, PEX3, OARD1, NFYA, ADAT2,
TPD52L2, KRT71, ARID4A, ANXA6, CDS1, KIAA1586, TNRC6A, ZMYND8, GOLGA8B, FAM107B, BRIP1, SLC12A6, S100A16, H2AC15, HEXIM1, ZNF552, TRIM16L, PIK3C2G, IGFL2, AGAP3, ZBTB4, POLR2A, NFX1, BATF, AP5B1,
NEBL, SASH1, MAZ, PGC, EIF2D, GRAMD1B, SYTL5, HTR5A, H4C5, ING2, LATS1, SEPSECS, GSTO1, DHX40, CYS1, ZNF331, IFT43, TFDP2, ADAP1, TYW2, PRDX3, MPO, PPEF1, KLF7, USP36,
VNN2, SPECC1L, NAPEPLD, NSFL1C, ISM2, H2AC16, H1-5, ZNF335, MYO18A, H3C13, H2BC18, SPINK4, RPF1, C1QBP, MBOAT2, ARFGEF2, SLC6A4, LAPTM4B, SLC4A7, ADIPOR1, RFWD3, PLAGL1, MKRN2OS, KLF6, SPTSSB,
WDR87, SIPA1L3, SLC25A24, PRUNE1, MINDY1, MAN1A1, FLOT1, ARHGDIB, SCAND3, TIGD2, RANBP2, NHSL1, KYAT1, MPND, HK1, SGK1, H2BC12, H2AC12, TEX14, RAD51C, PLS1, IL22RA2, CRISP1, BEST3, CWF19L1,
ATP1A1, ZNF337, TRIP4, SMC3, OR2B11, JUN, ZNF451, MEF2D, FKBP4, POLD1, PAPOLA, ALPK3, PPP6R3, PPP1R9A, CRY1, GSTA4, UBE2V1, HTRA4, PLXNB2, H4C15, H4C14, CHD3, LMO7, TMPPE, POLR2J3,
MAB21L4, GLB1, CEP85, POLDIP3, PIK3R3, LOC112694756, CD59, BCAR3, PINK1, DACT2, RHOB, COXFA4, AKAP1, RTEL1, H3C7, SACK1A, TXNRD1, SPHK1, USP11, GPRC5A, FUT8, TNS1, TMEM9, HMCN1, SNAPC5,
MPP1, GNAI1, ZNG1E, ZNG1C, TFF1, ARHGEF3, PTN, ISG20, DUSP3, ARNT, SRSF5, PNKD, KMT2E, YEATS2, YWHAZ, TNFAIP1, IFT20, HSPA9, EPHA4, RAPGEF6, PES1, FAM53C, CDC25C, MYLK3, ZNF217,
SDCBP2, INTS2, IL31RA, FOCAD, ZFHX3, RTN2, RPIA, RIOK2, MTR, SEPTIN9, PALM3, USP42, UCKL1, LDAH, GMEB1, EPB41L1, PARP2, MAN2C1, TIPARP, SRSF7, P2RY6, NAA60, SLC44A2, H1-3, ARL6IP1,
PPP5D1P, CALM3, VIM, RILPL1, FBXL18, EIF3D, ARAP1, P2RX7, PTK2, EIF1, CCNG2, ROPN1B, RPN2, NEU1, MROH8, TMEM68, TGS1, SPATC1L, TRIM34, SLC13A3, IMPDH2, PTP4A1, GJA5, U2SURP, MYBL2,
LNP1, TBC1D15, PRORP, PPP2R3C, PDGFB, CLOCK, LAPTM4A, DUSP9, DCLRE1B, CALM2, AP4B1, THAP1, RAD23A, LOC644090, NXF1, LPP, ACSL1, YTHDF2, TGM2, BCAS2, TBC1D22A, LARS2, PRSS8, BMAL1, SUN1,
CYB561, FAM227B, DTWD1, ZC3H6, VTCN1, CUL7, SRP68, MACC1, DDB2, XKR7, SPAG17, RNF144B, CLCC1, TMIGD2, POR, PFKFB3, NAA38, LSR, GPRC5C, CYB5D1, CTDSP1, CEP15, TTLL3, SLC29A1, ZNG1F,
AXL, SLFN12, PARD6B, HNF4G, EDEM2, CYB5R4, CSDE1, LHFPL7, RBBP5, IRF9, BLCAP, NANP, MRPS23, LYRM1, MRPS28, ART5, TNKS2, SCAMP3, ABLIM1, RXRA, LEKR1, HNRNPH1, HIPK1, GSTA3, RASGRF1,
H4C11, CSKMT, C11orf98, PLEKHG2, ATP5F1E, ARIH1, PRKRIP1, FBXW12, CALM1, TNFRSF19, TDRKH, FBXO32, CHMP4A, BMPR1A, ADNP, TMEM267, RAD9A, RAB30, H2BC15, GPR146, RP1, KRT13, RNPEP, OSGIN2, ACTR1B,
BRI3, ZZZ3, TGM1, NR1D2, NMI, NDUFB6, LGALS8, CPLX2, ZNF155, RBBP8NL, WT1, RBM48, PEX1, TRIML2, TLN1, RAD50, CREB3, GAR1, DENND2C, AKAP8, RPLP0, PCYT2, ELMOD2, DACT3, AKR1E2,
PDXDC1, CRISPLD2, AMD1, MTARC1, LATS2, CAPN8, TUFT1, STARD13, RBM45, BCAS1, NOL11, MYL6, IQSEC3, GTF2H4, CRYGC, DDX41, TGIF1, SRCAP, LOC730183, ZNF799, TNFSF12-TNFSF13, TNFSF12, PRSS22, CCDC183, ANKRD36C,
RIMKLB, PSMC5, GRHL2, FTSJ3, MGST3, H4C16, FUS, TRIB1, P4HB, CFAP45, MREG, PA2G4, CKB, BRD3, TMPRSS13, EBAG9, SMPDL3B, OSBPL2, MAPK6, VPS45, TRIQK, METTL2A, RFESD, FAM220A, CNN3,
RPL6, PTPN11, PDCL, GTF2IRD2B, UTP18, SF3B4, MBTD1, SLC41A3, HSF1, BOP1, FSCN1, CYSLTR2, LRRC75A, KIAA0319, ENTPD5, DTD2, BBOF1, TOMM40, STK11IP, ERCC6L2, YIPF6, ZFTA, TACO1, TPM1, DHPS,
ASAP1, MRPS24, GLDN, DDX59, CYP3A43, CHRNB1, BTRC, USP2, MYL6B, DGKD, CCNI2, SIGIRR, LMBRD1, GNA12, FBP1, AP2A1, AFAP1, FAM162B, STRADA, SLC49A4, HSPBAP1, DYSF, CEP78, ZER1, ZCWPW1,
MEPCE, GAS2L3, ATG9B, WDR83, TBX2, SMG8, MAN2B1, C1QTNF9, AMOT, UBXN4, MEMO1, FER, ANK3, PPP6R2, PPP4R3A, MRPL21, IGHMBP2, EDC4, DDX42, CCDC47, UNKL, TBC1D24, CRYBA2, POLB, FGD4,
CAMK2D, TMPRSS4, RASGRP2, MICOS10-NBL1, MICOS10, DCTN1, BZW2, SPATA2, GET4, FAM169A, TBL1XR1, SKA2, PRR11, NDUFS3, LAMP1, KBTBD4, ZNF221, MIEF2, IMPA1, FLII, PRRC2B, PODXL, CASP9, AMZ2, TTC6,
SSR3, RCCD1, FOXA1, FBXO5, EPCAM, DUS3L, CREM, C16orf95, ABCA5, PHC3, CLN3, ADPRHL1, ERVW-1, CTH, DSTYK, CDH18, TCAF2, TBL1X, RESF1, MMP15, DGAT1, CYB561D1, CLCN3, SMPDL3A, SH2B2,
RNF13, PSME1, LLGL2, ARHGAP27, NMT1, DCAKD, ARHGEF2, ZNF566, ZNF292, SLC37A4, SLC35E2A, RUVBL1, CD68, ANP32E, AGXT, ZNF263, RAB9B, NPPB, KLHL30, ETV6, DDX52, TFRC, SLC35H1, FCSK, BMP4,
TAGLN2, VGLL1, PSMG1, WSB1, CYP51A1, CGB2, KDM4C, EHMT1, DPP4, YJU2B, ZNF845, WWC2, RNF223, RAE1, PNMA1, L1CAM, CSF2RB, ZNF114, TBX3, SULT6B1, PHLDA1, INO80, CEBPZOS, ATG14, ZNF777,
STAU1, SPECC1, DHDDS, ALAD, PPIA, NR2F2, SSTR5, PCGF6, L3HYPDH, JKAMP, FURIN, ESYT3, DAB2, IFT38, AXDND1, R3HCC1L, KRTAP2-2, KRT23, EML5, ADPGK, PAIP2, TRAPPC14, DSTN, DPP8, BFSP1,
ZNF318, RAPGEF2, POLR3B, HOPX, GMFB, CSTF1, COIL, AURKA, ABCA3, MRPS18C, MICU2, HELQ, CAMLG, TPRA1, SPTBN4, PTPN1, PRR19, PPP1R12C, PAFAH1B3, BRCA1, BLVRB, PRIM2, CIB3, CDKL1, UFD1,
TRIM33, TMEM154, CMKLR2, CDC45, SLC25A51, HMGA1, ITGB3, DEAF1, SLC44A1, ATF6, SOWAHB, RNF44, MME, FAM161B, DNMBP, CUL9, COQ6, CCDC138, PEX39, C4BPB, VTN, SUPV3L1, RGL1, RELT, RBM19,
NUCB2, IAH1, EXOSC6, ROPN1, KIF3A, CDC42SE1, VEZF1, NT5C2, NSG2, MXD3, TMEM18, SEMA5B, PLLP, THAP5, SOS2, NOCT, DNAJB9, CCNP, PYROXD2, MRTFA, GXYLT1, CNOT8, SOCS2, SLC25A36, RHOBTB2,
PLEC, KRAS, FZR1, C1orf105, ADCK1, ZNF587B, TMEM31, MRPL58, KLF5, FBRS, DNPEP, TMC4, STX7, STAT6, STAT1, SEC22B, RPS6KA4, SLC75A1, MED28, IVNS1ABP, ZNF433, WDR4, RPS27, RNF114, RHBDD2,
PITRM1, LSM10, HSH2D, CGB5, CD8A, WEE1, TOM1, TEX22, RPL12, RANBP3, PPFIA4, LRSAM1, IPMK, EVI5, CSNK1E, TMBIM6, NRBF2, MPV17, SGK3, ICA1L, FIS1, DHX30, COQ2, ZBTB10, TKFC,
TADA3, SKIL, NR1H3, HEXA, DENND2A, DDB1, CSRNP2, ARPC4-TTLL3, ARPC4, SLC16A6, QPRT, PARD6A, LAMC1, ARSG, ACOT1, ACD, ZNF33A, VPS35, USP8, TMEM144, RTF2, PSMB10, POLR2J, ODAPH, GSTCD
